# renal tubular acidosis

Organism: Rattus norvegicus
Source: Rat Genome Database disease ontology annotations
Evidence codes: IEP expression pattern; ISO sequence orthology; ISS sequence or structural similarity

A renal tubular transport disease characterized by the accumulation of metabolically produced acids with elevated plasma chloride, hyperchloremic metabolic acidosis.

Genes annotated directly (10):
- Ctsb (cathepsin B): IEP PMID:7873730
- Atp6v0a4 (ATPase H+ transporting V0 subunit a4): ISS from MouseDO | susceptibility, ISO PMID:10973252
- Slc4a1 (solute carrier family 4 member 1 (Diego blood group)): IEP PMID:10600930; ISO from ClinVar PMID:11149111; ISO PMID:22126643; 3 more
- Slc34a1 (solute carrier family 34 member 1): ISO from ClinVar PMID:25741868
- Mefv (MEFV innate immunity regulator, pyrin): ISO from ClinVar PMID:10090880
- Ctns (cystinosin, lysosomal cystine transporter): ISO from ClinVar PMID:12204010
- Slc4a4 (solute carrier family 4 member 4): ISO from CTD PMID:18614622; ISS from MouseDO | susceptibility, ISO PMID:10545938
- Trrap (transformation/transcription domain-associated protein): ISO from ClinVar
- Atp6v1b1 (ATPase H+ transporting V1 subunit B1): ISO from ClinVar PMID:18368028 | susceptibility, ISO PMID:9916796
- Cyp11b2 (cytochrome P450, family 11, subfamily b, polypeptide 2): IEP PMID:16495212

Further genes annotated to more specific terms (9):
Atp6v1c2, Ca2, Clcn5, Fbn1, Foxi1, Kcnj10, Slc44a4, Slc4a2, Wdr72

Identifier: DOID:14219
Parent terms: is a renal tubular transport disease; is a Acidoses
Child terms with annotated genes: proximal renal tubular acidosis (4); autosomal recessive osteopetrosis 3 (1); Distal Renal Tubular Acidosis (9)
